Organism: Homo sapiens
Source: Harmonizome dataset HMDB Metabolites of Enzymes
Set type: metabolite
Association: protein-metabolite associations by manual literature curation
Measurement: association by literature curation

Genes (34):
- LPL (lipoprotein lipase)
- APOE (apolipoprotein E)
- CPT1A (carnitine palmitoyltransferase 1A)
- PNPLA4 (patatin like domain 4, phospholipase and triacylglycerol lipase)
- APOA4 (apolipoprotein A4)
- MGLL (monoglyceride lipase)
- CD36 (CD36 molecule (CD36 blood group))
- DGAT1 (diacylglycerol O-acyltransferase 1)
- APOC3 (apolipoprotein C3)
- PNLIPRP2 (pancreatic lipase related protein 2 (gene/pseudogene))
- PNLIPRP1 (pancreatic lipase related protein 1)
- MTTP (microsomal triglyceride transfer protein)
- LIPA (lipase A, lysosomal acid type)
- CES1 (carboxylesterase 1)
- PNPLA3 (patatin like domain 3, 1-acylglycerol-3-phosphate O-acyltransferase)
- LIPF (lipase F, gastric type)
- CPT1B (carnitine palmitoyltransferase 1B)
- APOA1 (apolipoprotein A1)
- CEL (carboxyl ester lipase)
- APOB (apolipoprotein B)
- CPT2 (carnitine palmitoyltransferase 2)
- MOGAT1 (monoacylglycerol O-acyltransferase 1)
- P4HB (prolyl 4-hydroxylase subunit beta)
- LIPC (lipase C, hepatic type)
- CETP (cholesteryl ester transfer protein)
- MOGAT3 (monoacylglycerol O-acyltransferase 3)
- PLB1 (phospholipase B1)
- LIPG (lipase G, endothelial type)
- LIPE (lipase E, hormone sensitive type)
- SLC27A1 (solute carrier family 27 member 1)
- APOA5 (apolipoprotein A5)
- MOGAT2 (monoacylglycerol O-acyltransferase 2)
- PNLIP (pancreatic lipase)
- DGAT2 (diacylglycerol O-acyltransferase 2)

Gene list: TG(16:1(9Z)/22:1(13Z)/20:2n6)
Link: http://www.hmdb.ca/metabolites/HMDB48708
